Organism: Homo sapiens
Source: Probes & Drugs

Targets (8):
- ALDH1A1 (aldehyde dehydrogenase 1 family member A1): biochemical pActivity 4.45
- HPGD (15-hydroxyprostaglandin dehydrogenase): biochemical pActivity 4.4
- KMT2A (lysine methyltransferase 2A): biochemical pActivity 4.95
- MEN1 (menin 1): biochemical pActivity 4.95
- PDE1A (phosphodiesterase 1A): biochemical pActivity 6.1
- PDE1B (phosphodiesterase 1B): biochemical pActivity 6.1
- PDE1C (phosphodiesterase 1C): biochemical pActivity 6.1
- PDE5A (phosphodiesterase 5A): biochemical pActivity 7.57

Compound: PDE5-IN-7
